Organism: Homo sapiens
Source: GTRD 20.06 (part 4 of 4)
Method: at least one ChIP-seq meta-cluster of the factor in the promoter, -1000 to +100 bp from the transcription start site

Bound genes, continued:
RCSD1, RDH10, RDX, RECQL, RECQL4, REEP3, REEP4, REEP5, REEP6, REL, REL-DT, RELA, RELB, RELCH, RELN, RELT, REPIN1, REPS1, RERE, RESF1, REST, RETREG2, RETREG3, RETSAT, REV1,
REV3L, REXO1, REXO2, REXO4, REXO5, RF02164, RFC1, RFC2, RFC5, RFESD, RFFL, RFK, RFNG, RFPL2, RFTN1, RFTN2, RFX1, RFX3, RFX5, RFX5-AS1, RFX6, RFXANK, RGCC, RGL2, RGL4,
RGP1, RGPD8, RGS1, RGS10, RGS12, RGS14, RGS16, RGS20, RGS22, RGS3, RGS5, RGS6, RGS9, RGS9BP, RHBDD1, RHBDD2, RHBDD3, RHBDF2, RHBDL3, RHCE, RHEB, RHEBL1, RHEX, RHNO1, RHOA,
RHOB, RHOBTB2, RHOBTB3, RHOC, RHOF, RHOG, RHOH, RHOQ, RHOT1, RHOT2, RHOXF1-AS1, RIC1, RIC3-DT, RIC8B, RICTOR, RIF1, RILP, RILPL2, RIMBP3, RIMOC1, RIMS2, RIN1, RIN2, RIN3, RINT1,
RIOK2, RIOK3, RIOX1, RIOX2, RIPK1, RIPK2, RIPOR1, RIPOR2, RIPPLY1, RIT1, RITA1, RLF, RLIG1, RMC1, RMDN1, RMDN2, RMDN3, RMI1, RMI2, RMND1, RMND5B, RMP24, RMP64, RMRP, RN7SK,
RN7SKP127, RN7SKP13, RN7SKP175, RN7SKP192, RN7SKP222, RN7SKP34, RN7SKP9, RN7SL1, RN7SL121P, RN7SL172P, RN7SL2, RN7SL254P, RN7SL274P, RN7SL30P, RN7SL328P, RN7SL337P, RN7SL346P, RN7SL371P, RN7SL38P, RN7SL473P, RN7SL521P, RN7SL592P, RN7SL688P, RN7SL692P, RN7SL832P,
RNA5SP146, RNA5SP152, RNA5SP153, RNA5SP155, RNA5SP158, RNA5SP168, RNA5SP174, RNA5SP18, RNA5SP184, RNA5SP200, RNA5SP283, RNA5SP324, RNA5SP493, RNA5SP60, RNA5SP82, RNASE1, RNASE4, RNASE6, RNASEH1, RNASEH1-DT, RNASEH2B, RNASEH2C, RNASEK, RNASEK-C17orf49, RNASET2,
RND1, RND2, RND3, RNF10, RNF103, RNF103-CHMP3, RNF11, RNF113A, RNF115, RNF121, RNF122, RNF123, RNF126, RNF13, RNF130, RNF135, RNF138, RNF139, RNF139-DT, RNF141, RNF144A, RNF145, RNF146, RNF149, RNF166,
RNF167, RNF170, RNF181, RNF187, RNF19A, RNF19B, RNF2, RNF207, RNF212, RNF213, RNF213-AS1, RNF215, RNF216, RNF216P1, RNF220, RNF224, RNF24, RNF31, RNF32, RNF32-DT, RNF34, RNF38, RNF40, RNF41, RNF43,
RNF44, RNF5, RNF6, RNF7, RNF8, RNFT1, RNFT1-DT, RNGTT, RNH1, RNPC3, RNPC3-DT, RNPEP, RNPEPL1, RNPS1, RNU1-1, RNU1-119P, RNU1-19P, RNU1-38P, RNU1-52P, RNU1-6P, RNU1-78P, RNU11, RNU12, RNU2-17P, RNU2-34P,
RNU2-37P, RNU2-63P, RNU2-6P, RNU4-2, RNU4-38P, RNU4-83P, RNU4-9P, RNU4ATAC, RNU5A-1, RNU5B-1, RNU5B-4P, RNU5D-1, RNU5E-1, RNU5E-4P, RNU5E-6P, RNU6-1013P, RNU6-1019P, RNU6-1039P, RNU6-107P, RNU6-1149P, RNU6-1196P, RNU6-1219P, RNU6-1301P, RNU6-163P, RNU6-167P,
RNU6-169P, RNU6-2, RNU6-218P, RNU6-230P, RNU6-261P, RNU6-266P, RNU6-274P, RNU6-316P, RNU6-351P, RNU6-354P, RNU6-390P, RNU6-397P, RNU6-411P, RNU6-610P, RNU6-638P, RNU6-643P, RNU6-7, RNU6-742P, RNU6-777P, RNU6-797P, RNU6-8, RNU6-826P, RNU6-859P, RNU6-951P, RNU6-972P,
RNU7-1, RNU7-143P, RNU7-27P, RNU7-60P, RNU7-88P, RNVU1-14, RNVU1-15, RNVU1-19, RNVU1-2, RNVU1-21, RNVU1-26, RNVU1-27, RNVU1-28, RNVU1-2A, RNVU1-3, RNVU1-34, RNVU1-4, RNVU1-6, RNY1, RNY3P11, RO60, ROCK2, ROGDI, ROM1, ROMO1,
ROR1, ROR1-AS1, ROR2, RORA, RORA-AS1, RORC, RP2, RP9P, RPA1, RPA3, RPAIN, RPAP2, RPAP3, RPGR, RPGRIP1, RPH3AL, RPL10, RPL10A, RPL12, RPL13, RPL13A, RPL13AP26, RPL13P5, RPL17, RPL17-C18orf32,
RPL17P2, RPL17P33, RPL17P38, RPL18, RPL19, RPL21, RPL21P112, RPL21P2, RPL22, RPL22L1, RPL23A, RPL23AP5, RPL23AP6, RPL23AP79, RPL24, RPL26, RPL26L1, RPL26L1-AS1, RPL27, RPL27A, RPL28, RPL29, RPL3, RPL30P12, RPL31,
RPL31P29, RPL32P23, RPL34P22, RPL35, RPL36, RPL36A, RPL36A-HNRNPH2, RPL36AL, RPL37, RPL38, RPL39L, RPL5, RPL5P24, RPL6, RPL7, RPL7A, RPL7AP60, RPL7AP74, RPL7L1, RPL7P50, RPL8, RPLP0, RPLP1P13, RPLP2, RPLP2P4,
RPN2, RPP14, RPP38, RPP38-DT, RPP40, RPPH1, RPRD1A, RPRD1B, RPS10, RPS10-NUDT3, RPS11, RPS11P5, RPS12, RPS14, RPS15, RPS15A, RPS15AP1, RPS15AP29, RPS16, RPS17, RPS19, RPS19BP1, RPS2, RPS20, RPS20P28,
RPS21, RPS21P5, RPS24, RPS26, RPS26P59, RPS27, RPS27L, RPS28, RPS29, RPS3A, RPS3AP18, RPS3AP46, RPS4X, RPS4XP16, RPS5, RPS6, RPS6KA1, RPS6KA2, RPS6KA4, RPS6KB1, RPS6KB2, RPS7, RPS7P3, RPS8, RPS9,
RPSAP31, RPTOR, RPUSD1, RPUSD2, RPUSD3, RRAD, RRAGA, RRAGAP1, RRAGB, RRAGC, RRAGC-DT, RRAS, RRAS2, RRBP1, RRM2B, RRN3, RRN3P1, RRP1, RRP12, RRP1B, RRP8, RRP9, RRS1, RRS1-DT, RSAD1,
RSAD2, RSBN1, RSBN1L, RSL24D1, RSPH1, RSPH1-DT, RSPH14, RSPH3, RSPO2, RSPRY1, RSRC1, RSRP1, RTCB, RTEL1, RTEL1-TNFRSF6B, RTF1, RTF2, RTKN, RTL10, RTL8A, RTL8B, RTL8C, RTN4, RTN4IP1, RTN4RL2,
RTP4, RTRAF, RTTN, RUBCNL, RUFY1, RUFY2, RUFY3, RUFY4, RUNDC3A, RUNX1T1, RUNX3, RUSC1, RUSF1, RUSF1-DT, RUVBL1-AS1, RUVBL2, RWDD1, RWDD2A, RXRA, RXRB, RXYLT1, RYK, RYR1, RYR2, S100A1,
S100A10, S100A11, S100A13, S100A2, S100A6, S100A7A, S100PBP, S1PR2, S1PR5, SAAL1, SAC3D1, SACK1A, SACK1D, SACK1E, SACK1F, SACK1H, SACM1L, SAE1, SAFB, SAFB2, SAILR, SALL2, SAMD10, SAMD11, SAMD3,
SAMD4A, SAMD4B, SAMD5, SAMD9, SAMHD1, SAMM50, SAMSN1, SANBR, SAP130, SAP18, SAP30, SAP30BP, SAP30L, SAP30L-AS1, SAPCD2, SAR1A, SAR1B, SARAF, SARS2, SART1, SART3, SASH1, SASS6, SAT1, SAT1-DT,
SAT2, SATB1, SATB2, SAV1, SAXO1, SAXO2, SAXO5, SAYSD1, SBDS, SBF1, SBF2-AS1, SBNO1, SBNO2, SCAANT1, SCAF1, SCAF11, SCAF4, SCAF8, SCAI, SCAMP1, SCAMP1-AS1, SCAMP3, SCAMP4, SCAMP5, SCAND1,
SCAND3, SCAP, SCARB1, SCARB2, SCARF1, SCARNA16, SCARNA17, SCARNA2, SCAT1, SCFD1, SCG5-AS1, SCIMP, SCLT1, SCLY, SCMH1, SCMH1-DT, SCML1, SCML2, SCN1B, SCNN1A, SCNN1G, SCO1, SCO2, SCOC, SCRG1,
SCRIB, SCRN2, SCRN3, SCRT1, SCRT2, SCUBE1, SCYL1, SCYL2, SCYL2P1, SCYL3, SDAD1, SDAD1P1, SDC3, SDCBP, SDCBPP1, SDCCAG8, SDE2, SDF2L1, SDF4, SDHA, SDHAF1, SDHAF2, SDHAF4, SDHAP1, SDHAP3,
SDHAP4, SDHB, SDK1, SDS, SDSL, SEC11A, SEC11C, SEC13, SEC14L1, SEC14L2, SEC14L4, SEC1P, SEC22B, SEC22C, SEC23B, SEC23IP, SEC24A, SEC24B, SEC24B-AS1, SEC31A, SEC31B, SEC61A1, SEC61A2, SEC61B, SEC62,
SEC63, SECISBP2, SECISBP2L, SECTM1, SEH1L, SELENBP1, SELENOH, SELENOI, SELENOM, SELENOO, SELENOP, SELENOS, SELENOT, SELPLG, SEMA3B, SEMA3C, SEMA3E, SEMA4B, SEMA4C, SEMA4D, SEMA4F, SEMA6A, SEMA6C, SEMA7A, SENP1,
SENP5, SENP6, SENP8, SEPHS1, SEPSECS, SEPTIN1, SEPTIN10, SEPTIN11, SEPTIN2, SEPTIN4, SEPTIN7, SEPTIN7-DT, SEPTIN7P1, SEPTIN7P13, SEPTIN7P2, SEPTIN8, SEPTIN9, SERAC1, SERBP1, SERF2, SERGEF, SERHL, SERINC4, SERINC5, SERP1,
SERPINB8, SERPINB9, SERPINE1, SERPING1, SERPINH1, SERPINI1, SERTAD2, SERTAD3, SERTAD3-AS1, SERTAD4, SESN1, SESN3, SET, SETD1A, SETD2, SETD5, SETD6, SETD9, SETDB1, SETX, SEZ6, SEZ6L2, SF1, SF3A2, SF3A3,
SF3B2, SF3B3, SF3B5, SF3B6, SFI1, SFMBT1, SFR1, SFT2D1, SFT2D3, SFTA2, SFTPB, SFXN3, SFXN5, SGCA, SGK1, SGK3, SGMS1, SGMS2, SGO1, SGO2, SGPL1, SGPP2, SGSM1, SGSM3, SGTA,
SGTB, SH2B1, SH2B3, SH2D2A, SH2D3C, SH2D6, SH2D7, SH3BGR, SH3BGRL3, SH3BP1, SH3BP2, SH3BP5, SH3BP5L, SH3GL1, SH3GLB1, SH3GLB2, SH3KBP1, SH3RF1, SH3RF3, SH3TC1, SHANK1, SHARPIN, SHBG, SHC1, SHC4,
SHCBP1L, SHF, SHFL, SHISA4, SHISA5, SHLD1, SHLD2, SHMT1, SHOC2, SHOX2, SHPK, SHPRH, SHQ1, SHROOM1, SIAH1, SIAH2, SIDT2, SIGLEC10, SIGLEC17P, SIGLECL1, SIGMAR1, SIK2, SIK3, SIKE1, SIL1,
SIM1, SIM2, SIN3A, SIN3B, SINHCAF, SIPA1, SIPA1L1, SIPA1L3, SIRAL2, SIRPA, SIRT1, SIRT7, SIX5, SKA1, SKA3, SKAP2, SKI, SKIC2, SKIC3, SKIC8, SKIDA1, SKIL, SLA, SLAIN1, SLAIN2,
SLAMF1, SLAMF7, SLBP, SLC10A3, SLC10A4, SLC11A2, SLC12A1, SLC12A2, SLC12A2-DT, SLC12A8, SLC15A4, SLC16A1, SLC16A11, SLC16A2, SLC16A3, SLC16A6, SLC16A7, SLC17A5, SLC17A9, SLC18B1, SLC1A1, SLC1A3, SLC1A4, SLC1A5, SLC20A1,
SLC20A2, SLC22A23, SLC22A4, SLC24A1, SLC25A1, SLC25A10, SLC25A11, SLC25A12, SLC25A13, SLC25A15, SLC25A16, SLC25A19, SLC25A20, SLC25A23, SLC25A25, SLC25A26, SLC25A28, SLC25A29, SLC25A33, SLC25A35, SLC25A37, SLC25A38, SLC25A39, SLC25A4, SLC25A40,
SLC25A42, SLC25A45, SLC25A46, SLC25A5, SLC25A5-AS1, SLC25A51, SLC25A6, SLC26A11, SLC26A2, SLC26A6, SLC27A1, SLC27A2, SLC27A5, SLC28A1, SLC29A1, SLC2A1, SLC2A13, SLC2A4, SLC2A4RG, SLC2A5, SLC2A8, SLC30A10, SLC30A6, SLC30A6-DT, SLC33A1,
SLC33A2, SLC34A1, SLC35A1, SLC35A3, SLC35A4, SLC35B1, SLC35B2, SLC35B3, SLC35B4, SLC35C1, SLC35D1, SLC35D2, SLC35D4, SLC35E1, SLC35E4, SLC35F1, SLC35F2, SLC35F5, SLC35H1, SLC36A1, SLC36A4, SLC37A2, SLC37A3, SLC37A4, SLC38A10,
SLC38A2, SLC38A4-AS1, SLC38A5, SLC38A6, SLC38A9, SLC39A10, SLC39A12-AS1, SLC39A13, SLC39A14, SLC39A3, SLC39A4, SLC39A6, SLC39A7, SLC39A8, SLC39A9, SLC3A2, SLC40A1, SLC41A1, SLC41A2, SLC41A3, SLC41A3-AS1, SLC43A1, SLC44A1, SLC44A2, SLC45A4,
SLC46A1, SLC46A3, SLC48A1, SLC49A3, SLC49A4, SLC4A1, SLC4A1AP, SLC4A4, SLC4A5, SLC4A7, SLC50A1, SLC51A, SLC52A2, SLC5A2, SLC5A3, SLC60A1, SLC60A2, SLC60A2-DT, SLC61A1, SLC66A1, SLC66A2, SLC67A1, SLC67A2, SLC68A1, SLC6A12,
SLC6A12-AS1, SLC6A19, SLC6A4, SLC6A6, SLC71A1, SLC75A1, SLC7A11, SLC7A2, SLC7A2-IT1, SLC7A6, SLC7A7, SLC7A8, SLC8A2, SLC8B1, SLC9A1, SLC9A2, SLC9A3-OT1, SLC9A5, SLC9A6, SLC9A7, SLC9A8, SLC9A9, SLC9B1, SLC9D1, SLCO2A1,
SLCO2B1, SLCO3A1, SLCO4C1, SLF1, SLF2, SLFN12, SLFN12L, SLFN13, SLIRP, SLITRK4, SLK, SLMAP, SLTM, SLU7, SLX4, SLX9, SMAD1, SMAD2, SMAD3, SMAD5, SMAD6, SMAD7, SMAP1, SMAP2, SMARCA2,
SMARCA4, SMARCAD1, SMARCAD1-DT, SMARCAL1, SMARCC1, SMARCC2, SMARCD2, SMARCD3, SMC2, SMC3, SMC4, SMC5, SMDT1, SMG1, SMG1P1, SMG1P3, SMG1P5, SMG5, SMG6, SMG7, SMG7-AS1, SMG8, SMG9, SMIM1, SMIM10,
SMIM12, SMIM13, SMIM14, SMIM14-DT, SMIM15, SMIM19, SMIM2-AS1, SMIM20, SMIM26, SMIM29, SMIM29-AS1, SMIM36, SMIM47, SMIM5, SMIM7, SMKR1, SMNP, SMPD1, SMPD2, SMPD3, SMPD4, SMPD4BP, SMTN, SMURF2, SMYD3,
SMYD3-AS1, SMYD4, SNAI2, SNAI3, SNAI3-AS1, SNAP23, SNAP25, SNAP25-AS1, SNAP29, SNAP47, SNAPC2, SNAPC3, SNAPC4, SNAPC5, SNCAIP, SNCB, SNCG, SND1, SNHG1, SNHG11, SNHG12, SNHG15, SNHG16, SNHG17, SNHG19,
SNHG20, SNHG21, SNHG25, SNHG26, SNHG31, SNHG32, SNHG4, SNHG5, SNHG7, SNHG8, SNORA13, SNORA14B, SNORA16A, SNORA24, SNORA24B, SNORA37, SNORA48, SNORA50C, SNORA54, SNORA57, SNORA78, SNORA9, SNORD101, SNORD104, SNORD118,
SNORD12C, SNORD13P3, SNORD1B, SNORD25, SNORD26, SNORD3J, SNORD42A, SNORD42B, SNORD43, SNORD45C, SNORD48, SNORD4B, SNORD51, SNORD54, SNORD55, SNORD58A, SNORD58B, SNORD59A, SNORD60, SNORD61, SNORD88A, SNORD88B, snoZ196, SNRNP200, SNRNP25,
SNRNP35, SNRNP40, SNRPA, SNRPB2, SNRPC, SNRPD1, SNRPD2, SNRPD3, SNRPE, SNRPG, SNTB2, SNU13, SNUPN, SNX1, SNX10-AS1, SNX11, SNX12, SNX14, SNX15, SNX16, SNX17, SNX18, SNX19, SNX2, SNX20,
SNX22, SNX24, SNX25, SNX29P2, SNX30, SNX30-DT, SNX32, SNX4, SNX5, SNX8, SNX9, SOAT1, SOCS1, SOCS2, SOCS3, SOCS3-DT, SOCS4, SOCS5, SOD2, SORBS1, SORBS2, SORBS2-AS1, SORBS3, SORL1, SORT1,
SOS1, SOS2, SOWAHC, SOX12, SOX18, SOX2-OT, SOX5, SOX6, SOX9-AS1, SP1, SP100, SP110, SP140, SP4, SP5, SPACA3, SPAG1, SPAG16, SPAG4, SPAG5, SPAG8, SPAG9, SPART, SPART-AS1, SPAST,
SPATA12, SPATA2, SPATA20, SPATA2L, SPATA33, SPATA4, SPATC1, SPATS2, SPATS2L, SPC25, SPCS1, SPCS3-AS1, SPDYC, SPECC1, SPECC1-DT, SPECC1L, SPECC1L-ADORA2A, SPESP1, SPG11, SPG21, SPHK1, SPHK2, SPIB, SPICE1, SPIDR,
SPIN1, SPIN2B, SPIN3, SPIN4, SPINDOC, SPINK4, SPINT1, SPIRE1, SPIRE2, SPMIP8, SPN, SPNS1, SPOCK3, SPON2, SPOP, SPPL2A, SPPL2B, SPPL3, SPR, SPRED1, SPRED2, SPRY1, SPRY2, SPRYD3, SPRYD7,
SPSB3, SPTAN1, SPTB, SPTBN4, SPTBN5, SPTLC1, SPTLC1P3, SPTLC2, SPTY2D1, SQSTM1, SRA1, SRBD1, SRCAP, SRCAP-AS1, SRCIN1, SRD5A3, SREBF1, SREBF2, SRF, SRFBP1, SRGAP2, SRGAP3, SRGN, SRI, SRM,
SRP68, SRP72P2, SRP9, SRPK1, SRPK2, SRR, SRRD, SRRM1, SRRM2, SRRM3, SRRM5, SRRT, SRSF10, SRSF2, SRSF3, SRSF4, SRSF5, SRSF7, SRSF9, SRXN1, SS18, SS18L1, SS18L2, SSB, SSBP1,
SSBP2, SSBP3, SSBP4, SSC4D, SSC5D, SSH1, SSH3, SSNA1, SSPN-AS1, SSR1, SSR3, SSR4, SSR4P1, SSU72, SSU72-AS1, ST18, ST20, ST20-MTHFS, ST3GAL1, ST3GAL2, ST3GAL3, ST3GAL5, ST3GAL6, ST6GAL1, ST6GALNAC2,
ST6GALNAC4, ST6GALNAC6, ST7-OT4, ST7L, ST8SIA1, STAG1, STAG1-DT, STAG2, STAG3, STAG3L3, STAG3L4, STAG3L5P, STAM, STAM-DT, STAM2, STAMBPL1, STAP1, STAP2, STAR, STARD10, STARD13-AS, STARD3NL, STARD4, STARD5, STARD7,
STARD8, STARD9, STAT1, STAT2, STAT3, STAT4, STAT6, STAU2, STC2, STEAP1, STEAP1B-AS1, STEAP3, STIM1, STIM1-AS1, STIM2, STIP1, STK10, STK11, STK11IP, STK16, STK17B, STK25, STK3, STK32C, STK33,
STK35, STK38L, STK40, STKLD1, STMN1, STMN3, STMP1, STOML1, STOML2, STPG1, STPG3, STRADA, STRADB, STRAP, STRBP, STRIP1, STRIP2, STRN, STRN3, STRN4, STT3A-AS1, STT3B, STUB1, STUB1-DT, STX10,
STX11, STX12, STX16, STX16-NPEPL1, STX18, STX18-AS1, STX2, STX3, STX5-DT, STX6, STX8, STXBP1, STXBP2, STXBP3, STXBP4, STXBP5, STXBP5L, STYK1, STYX, STYXL1, SUB1, SUCLA2, SUCLA2-AS1, SUCLG2, SUCLG2-DT,
SUCO, SUDS3, SUGCT, SUGP1, SUGT1, SUGT1-DT, SUGT1P4-STRA6LP, SUGT1P4-STRA6LP-CCDC180, SULT1C4, SULT2B1, SULT6B1, SUMF2, SUN1, SUN2, SUOX, SUPT16H, SUPT20H, SUPT3H, SUPT4H1, SUPT5H, SUPT7L, SUPV3L1, SURF4, SUSD1, SUSD3,
SUV39H1, SUV39H2, SVBP, SVIP, SWI5, SYAP1, SYCE1L, SYCE2, SYCP2, SYCP2L, SYDE2, SYF2, SYK, SYMPK, SYN1, SYNC, SYNCRIP, SYNE1, SYNE2, SYNE3-AS1, SYNE4, SYNGAP1, SYNGR1, SYNGR2, SYNGR3,
SYNGR4, SYNJ1, SYNPO2, SYNRG, SYP, SYPL1, SYT12, SYT14, SYT17, SYT5, SYT7, SYT8, SYT9-AS1, SYTL1, SYTL3, SYTL4, SYVN1, SZRD1, SZT2, TAB1, TAB2, TAB3, TACC1, TACC2, TACC3,
TACO1, TACR1, TACR1-AS1, TACR2, TACSTD2, TADA1, TADA2A, TADA2B, TADA3, TAF11, TAF12, TAF1B, TAF1D, TAF2, TAF3, TAF5L, TAF6, TAF6L, TAF7, TAF8, TAF9, TAFA2, TAGAP-AS1, TAGLN, TAGLN2,
TAL1, TALDO1, TAMALIN, TAMM41, TANC1, TANGO2, TANGO6, TANK, TAOK1, TAOK2, TAOK3, TAP2, TAPBP, TAPBPL, TARDBP, TARS1, TARS2, TAS1R1, TAS1R3, TASL, TASOR, TASOR2, TAT-AS1, TATDN1, TATDN1P1,
TATDN2, TATDN3, TAX1BP1, TAX1BP1-AS1, TBC1D1, TBC1D10A, TBC1D10C, TBC1D12, TBC1D13, TBC1D14, TBC1D15, TBC1D16, TBC1D17, TBC1D19, TBC1D22A, TBC1D22A-AS1, TBC1D23, TBC1D24, TBC1D2B, TBC1D30, TBC1D31, TBC1D32, TBC1D3P6, TBC1D4, TBC1D5,
TBC1D9, TBCC, TBCCD1, TBCD, TBCEL, TBCK, TBILA, TBK1, TBKBP1, TBL1X, TBL1XR1, TBPL1, TBX6, TBXA2R, TCAF1, TCAIM, TCAM1P, TCAP, TCEA1, TCEA2, TCEAL1, TCERG1, TCF12, TCF24, TCF25,
TCF3, TCF4, TCF7, TCIRG1, TCN2, TCP1, TCP11L1, TCP11L2, TCTA, TCTN1, TDG, TDRD3, TDRD7, TEAD3, TEAD4, TEC, TECPR1, TECPR2, TECR, TEDC1, TEDC2-AS1, TEF, TEFM, TEMN3-AS1, TEN1,
TEN1-CDK3, TENT4A, TENT4B, TENT5A, TENT5B, TENT5C-DT, TEPSIN, TERF1, TERF2, TESC, TESK2, TESMIN, TESPA1, TET1, TET2, TET3, TEX101, TEX14, TEX22, TEX261, TEX264, TEX38, TEX9, TFAM, TFAP2A,
TFAP4, TFB1M, TFB2M, TFCP2, TFDP1, TFDP2, TFEB, TFF1, TFG, TFIP11, TFIP11-DT, TFPT, TFR2, TFRC, TG, TGFB1, TGFBR1, TGFBR2, TGFBR3, TGFBR3L, TGIF1, TGM1, TGM2, TGM5, TGOLN2,
TGS1, TH2LCRR, THADA, THAP1, THAP10, THAP12, THAP2, THAP3, THAP4, THAP6, THAP7, THAP7-AS1, THAP8, THAP9, THAP9-AS1, THBS3, THBS3-AS1, THBS4, THEM4, THEM6, THNSL1, THOC1, THOC2, THOC5, THRA,
THRAP3, THRB, THSD4, THUMPD1, THUMPD2, THUMPD3, THUMPD3-AS1, THYN1, TIA1, TIAL1, TIAM1, TICAM1, TICAM2, TIE1, TIFA, TIGAR, TIGD1, TIGD2, TIGD3, TIGD4, TIGD5, TIGD6, TIGD7, TIGIT, TIMCC,
TIMELESS, TIMM17A, TIMM22, TIMM44, TIMM50, TIMMDC1, TINCR, TIPARP, TIPE1, TIPIN, TIPRL, TIRAP, TJAP1, TJP1, TJP2, TJP3, TK1, TK2, TKFC, TKT, TLCD1, TLCD3B, TLCD4, TLCD4-RWDD3, TLE1,
TLE1-DT, TLE3, TLE4, TLE5, TLE6, TLK1, TLK2, TLL2, TLN1, TLN2, TLR1, TLR4, TLR5, TLR6, TM2D1, TM2D2, TM2D3, TM4SF19-AS1, TM7SF2, TM7SF3, TM9SF3, TM9SF4, TMA7, TMBIM1, TMBIM4,
TMBIM6, TMC6, TMC8, TMCC1, TMCC2, TMCO1, TMCO6, TMED1, TMED10, TMED3, TMED4, TMED7, TMED7-TICAM2, TMED9, TMEM101, TMEM106A, TMEM106B, TMEM107, TMEM108, TMEM11, TMEM11-DT, TMEM120A, TMEM120B, TMEM121B, TMEM123,
TMEM123-DT, TMEM126A, TMEM127, TMEM128, TMEM129, TMEM130, TMEM131, TMEM131L, TMEM132B, TMEM135, TMEM138, TMEM140, TMEM141, TMEM143, TMEM147, TMEM147-AS1, TMEM14B, TMEM14B-DT, TMEM14C, TMEM150A, TMEM156, TMEM160, TMEM164, TMEM167A, TMEM167B,
TMEM167B-DT, TMEM168, TMEM169, TMEM17, TMEM170A, TMEM171, TMEM175, TMEM177, TMEM179, TMEM179B, TMEM18, TMEM18-DT, TMEM181, TMEM183A, TMEM192, TMEM198, TMEM198B, TMEM200B, TMEM201, TMEM203, TMEM204, TMEM208, TMEM209, TMEM216, TMEM217,
TMEM222, TMEM223, TMEM229B, TMEM230, TMEM231, TMEM232, TMEM237, TMEM242, TMEM243, TMEM248, TMEM250, TMEM254, TMEM255A, TMEM256, TMEM259, TMEM260, TMEM263, TMEM263-DT, TMEM266-AS1, TMEM267, TMEM273, TMEM277P, TMEM30A-DT, TMEM37, TMEM38A,
TMEM39A, TMEM41A, TMEM41B, TMEM42, TMEM43, TMEM44, TMEM50A, TMEM50B, TMEM53, TMEM60, TMEM62, TMEM63A, TMEM63B, TMEM63C, TMEM64, TMEM68, TMEM69, TMEM70, TMEM79, TMEM80, TMEM86A, TMEM86B, TMEM8B, TMEM9, TMEM91,
TMEM97, TMEM9B, TMLHE, TMOD1, TMOD3, TMPO, TMPO-AS1, TMPPE, TMPRSS7, TMSB4X, TMT1A, TMTC3, TMUB1, TMX3, TMX4, TNC, TNF, TNFAIP1, TNFAIP2, TNFAIP3, TNFAIP8, TNFRSF10A-DT, TNFRSF10B, TNFRSF11A, TNFRSF12A,
TNFRSF13C, TNFRSF14, TNFRSF17, TNFRSF19, TNFRSF1A, TNFRSF21, TNFRSF8, TNFRSF9, TNFSF13, TNFSF13B, TNFSF14, TNFSF4, TNFSF9, TNIK, TNIP1, TNIP2, TNK2, TNKS, TNKS2, TNKS2-DT, TNNI2, TNNI3, TNPO1, TNPO3, TNRC18,
TNRC6A, TNRC6C, TNRC6C-AS1, TNS2, TNS2-AS1, TNS3, TNS4, TOB1, TOB1-AS1, TOB2, TOE1, TOLLIP, TOLLIP-DT, TOM1, TOM1L2, TOMM20, TOMM20L, TOMM22, TOMM40, TOMM5, TONSL, TOP1, TOP1MT, TOP2B, TOP3B,
TOPBP1, TOR1A, TOR1AIP1, TOR1B, TOR3A, TOR4A, TOX-DT, TOX2, TP53, TP53I13, TP53I3, TP53INP1, TP53TG5, TP63, TPD52L2, TPGS1, TPI1, TPI1P2, TPM1, TPM3, TPM4, TPP1, TPP2, TPR, TPRA1,
TPRKB, TPRN, TPSG1, TRA2A, TRA2B, TRABD, TRABD-AS1, TRAF2, TRAF3, TRAF3IP2-AS1, TRAF3IP3, TRAF4, TRAF6, TRAF7, TRAFD1, TRAJ11, TRAJ12, TRAJ26, TRAJ35, TRAJ37, TRAJ45, TRAJ46, TRAJ47, TRAJ49, TRAJ50,
TRAJ7, TRAK1, TRAK2, TRAM1, TRAM2, TRAM2-AS1, TRAPPC1, TRAPPC10, TRAPPC12, TRAPPC14, TRAPPC2, TRAPPC2B, TRAPPC2L, TRAPPC3, TRAPPC6A, TRAPPC6B, TRAPPC8, TRAPPC9, TRBJ2-1, TRBJ2-2, TRCR1, TRD-AS1, TRDD3, TRDMT1, TREX1,
TRGC2, TRGV5P, TRGV7, TRGVB, TRIB1, TRIB3, TRIM10, TRIM11, TRIM13, TRIM14, TRIM25, TRIM26, TRIM27, TRIM29, TRIM3, TRIM31, TRIM32, TRIM34, TRIM35, TRIM36, TRIM37, TRIM38, TRIM39, TRIM4, TRIM41,
TRIM45, TRIM46, TRIM47, TRIM52, TRIM6, TRIM6-TRIM34, TRIM65, TRIM67, TRIM69, TRIM7, TRIO, TRIOBP, TRIP10, TRIP12, TRIP13, TRIP4, TRIP6, TRIR, TRIT1, TRMT1, TRMT112, TRMT13, TRMT2A, TRMT44, TRMT5,
TRMT61B, TRMU, TRNAU1AP, TRNP1, TRNT1, TROAP, TRPC4, TRPC4AP, TRPC6P5, TRPM4, TRPM7, TRPV2, TRPV3, TRUB1, TSACC, TSC1, TSC22D1, TSC22D2, TSC22D3, TSC22D4, TSEN34, TSEN54, TSFM, TSG101, TSGA10,
TSKU, TSKU-AS1, TSLIG1, TSLIG3B, TSLIG3C, TSNAX, TSNAX-DISC1, TSNAX-DT, TSPAN1, TSPAN12, TSPAN13, TSPAN14, TSPAN18, TSPAN31, TSPAN32, TSPAN33, TSPAN4, TSPAN7, TSPAN9, TSPO, TSPOAP1, TSPOAP1-AS1, TSPYL4, TSR3, TSSC4,
TSSK3, TSSK6, TST, TSTD1, TSTD2, TSTD3, TTBK1, TTC13, TTC14, TTC14-DT, TTC16, TTC19, TTC21A, TTC21B, TTC23, TTC23L, TTC23L-AS1, TTC28-AS1, TTC31, TTC32, TTC33, TTC38, TTC39A, TTC39B, TTC39C,
TTC41P, TTC5, TTC7A, TTC7B-AS1, TTC8, TTC9, TTC9-DT, TTI1, TTI2, TTK, TTLL10, TTLL10-AS1, TTLL11, TTLL12, TTLL3, TTLL4, TTLL6, TTLL9, TTPAL, TTTY14, TTYH2, TTYH3, TUBA1B, TUBA1C, TUBA3FP,
TUBA4A, TUBA8, TUBB, TUBB2A, TUBB4B, TUBD1, TUBG2, TUBGCP3, TUBGCP4, TUBGCP5, TULP3, TUSC1, TUSC2, TUT1, TUT7, TVP23A, TVP23B, TWF2, TWF2-DT, TWSG1-DT, TXLNA, TXLNB, TXN, TXN2, TXNDC11,
TXNDC12, TXNDC15, TXNDC17, TXNDC2, TXNDC5, TXNDC9, TXNL1, TXNRD1, TXNRD2, TXNRD3, TYK2, TYMP, TYMS, TYRO3, TYROBP, TYSND1, TYW1B, TYW2, TYW3, TYW5, U2AF2, U2SURP, U2SURP-AS1, U47924.2, UAP1,
UBA2, UBA3, UBA5, UBA6, UBA6-DT, UBA7, UBAC2, UBALD1, UBALD2, UBAP2L, UBASH3A, UBB, UBC, UBE2A, UBE2B, UBE2D2, UBE2D3, UBE2D4, UBE2E1, UBE2E2, UBE2E2-DT, UBE2E3, UBE2F, UBE2F-SCLY, UBE2H,
UBE2I, UBE2J1, UBE2J2, UBE2K, UBE2M, UBE2O, UBE2Q2P1, UBE2R2, UBE2V1, UBE2V1P4, UBE2V2, UBE2Z, UBE3A, UBE3B, UBE3C, UBE3D, UBE4B, UBFD1, UBIAD1, UBL7, UBL7-DT, UBN1, UBOX5, UBP1, UBQLN1,
UBQLN1-AS1, UBQLN4, UBR1, UBR2, UBR3, UBR4, UBR5, UBR7, UBTF, UBXN1, UBXN11, UBXN2A, UBXN4, UBXN6, UBXN7, UBXN8, UCA1, UCHL3, UCHL5, UCK2, UCKL1, UCP2, UEVLD, UFD1, UFD1-AS1,
UFL1, UGCG, UGDH, UGDH-AS1, UGGT1, UGGT2, UGP2, UGT2A3, UHRF2, UIMC1, ULK3, UMPS, UNC119, UNC13D, UNC45A, UNC50, UNC5B-AS1, UNC5C, UNC79, UNC80, UNC93B1, UNKL, UPF1, UPF2, UPF3A,
UPP1, UPRT, UQCC4, UQCC5, UQCC6, UQCR11, UQCRC1, UQCRC2, UQCRH, UQCRQ, URAHP, URB1, URB2, URGCP, UROD, UROS, USB1, USE1, USF1, USF2, USH1G, USHBP1, USP11, USP12, USP15,
USP16, USP18, USP20, USP22, USP24, USP25, USP28, USP3, USP30, USP32, USP33, USP34, USP35, USP36, USP37, USP38, USP38-DT, USP39, USP4, USP40, USP42, USP44, USP45, USP47, USP48,
USP49, USP51, USP53, USP54, USP6NL, USP7, USP8, USP9X, USPL1, UST, UTP18, UTP3, UTP6, UTRN, UTS2B, UXS1, VAC14, VAMP1, VAMP7, VAMP8, VANGL1, VARS1, VARS2, VASP, VAT1,
Vault-3, VAV1, VCAM1, VCF1, VCF2, VCP, VCX, VDAC1, VDAC2, VDAC3, VDR, VEGFA, VEZF1, VEZT, VGLL4, VHL, VIM, VIM-AS1, VIRMA, VIRMA-DT, VKORC1, VLDLR, VLDLR-AS1, VMA12, VMAC,
VMP1, VNN2, VOPP1, VPS13A, VPS13A-AS1, VPS13C, VPS13D, VPS25, VPS26B, VPS26C, VPS28, VPS29, VPS33A, VPS33B, VPS33B-DT, VPS35, VPS35L, VPS36, VPS37A, VPS37B, VPS37C, VPS37D, VPS45, VPS4A, VPS51,
VPS51P1, VPS53, VPS72, VPS9D1, VRK2, VRK3, VRTN, VSIG10, VSIG10L, VSIR, VTI1A, VTI1B, VTRNA1-1, VTRNA1-2, VTRNA1-3, VTRNA2-1, VWA5B2, VWA7, VWA8, VWCE, WAC, WAPL, WAPL-DT, WARS1, WARS2-AS1,
WAS, WASF2, WASF3, WASHC2A, WASHC2C, WASHC2FP, WASHC4, WASL, WASL-DT, WBP2, WBP4, WDFY1, WDFY3-AS2, WDFY4, WDHD1, WDPCP, WDR1, WDR11, WDR11-DT, WDR12, WDR13, WDR18, WDR24, WDR25, WDR26,
WDR27, WDR3, WDR31, WDR33, WDR36, WDR37, WDR38, WDR41, WDR44, WDR45, WDR45B, WDR49, WDR5, WDR53, WDR55, WDR59, WDR5B, WDR6, WDR62, WDR7, WDR70, WDR73, WDR74, WDR75, WDR76,
WDR77, WDR81, WDR82, WDR83, WDR83OS, WDR86, WDR86-AS1, WDR87, WDR89, WDR90, WDR91, WDSUB1, WDTC1, WEE1, WEE2-AS1, WFDC21P, WFDC3, WFIKKN1, WHR1, WHSC1L2P, WIPF1, WIZ, WNK1, WNT1, WNT10A,
WNT2B, WNT3, WNT5B, WRAP53, WRNIP1, WSB1, WT1, WT1-AS, WTAP, WWC2, WWC2-AS1, WWC2-AS2, WWOX, WWP1-AS1, WWP2, WWTR1, XBP1, XIAP, XIRP1, XKR6, XKR8, XKR9, XKRX, XNDC1N, XPC,
XPNPEP1, XPNPEP3, XPO1, XPO4, XPO6, XPO7, XPR1, XRCC1, XRCC3, XRCC4, XRCC5, XRN1, XRN2, XTBD1, XXYLT1, XYLB, XYLT1, YAE1, YAE1-DT, YAF2, YAP1, YARS1, YBEY, YBX1, YBX2,
YDJC, YEATS4, YIF1B, YIPF3, YIPF4, YIPF6, YJU2, YJU2B, YKT6, YME1L1, YOD1, YPEL1, YPEL2, YPEL3, YPEL3-DT, YPEL4, YRDC, YTHDC2, YTHDF1, YTHDF2, YTHDF3, YWHAG, YWHAH, YWHAQ, YWHAZ,
YY1, YY1AP1, Y_RNA, Z82244.2, Z83851.1, Z83851.2, Z93241.1, Z93930.2, Z94721.1, Z98749.1, Z99774.1, ZACN, ZBED11, ZBED3-AS1, ZBED4, ZBED5, ZBED5-AS1, ZBED6, ZBED8L, ZBP1, ZBTB1, ZBTB10, ZBTB11-AS1, ZBTB14, ZBTB2,
ZBTB20, ZBTB21, ZBTB22, ZBTB25, ZBTB26, ZBTB32, ZBTB34, ZBTB35, ZBTB37, ZBTB38, ZBTB4, ZBTB40, ZBTB41, ZBTB45, ZBTB5, ZBTB7A, ZBTB7B, ZBTB9, ZC2HC1A, ZC2HC1C, ZC3H10, ZC3H12C, ZC3H12D, ZC3H14, ZC3H15,
ZC3H18, ZC3H3, ZC3H4, ZC3H6, ZC3H7A, ZC3H7B, ZC3HAV1, ZC3HC1, ZCCHC17, ZCCHC2, ZCCHC24, ZCCHC4, ZCCHC7, ZCCHC8, ZCCHC9, ZCRB1, ZCWPW1, ZCWPW2, ZDBF2, ZDHHC1, ZDHHC12, ZDHHC13, ZDHHC16, ZDHHC18, ZDHHC1P1,
ZDHHC2, ZDHHC20, ZDHHC24, ZDHHC4, ZDHHC5, ZDHHC6, ZDHHC7, ZEB1, ZEB1-AS1, ZEB2, ZEB2-AS1, ZER1, ZFAND1, ZFAND2A, ZFAND2A-DT, ZFAND3, ZFAND3-DT, ZFAND4, ZFAND5, ZFAND6, ZFAS1, ZFAT, ZFC3H1, ZFP1, ZFP3-DT,
ZFP30, ZFP36, ZFP36L1, ZFP36L2, ZFP41, ZFP62, ZFP64, ZFP69, ZFP69B, ZFP90, ZFP91, ZFPM1-AS1, ZFPM2, ZFTRAF1, ZFY, ZFYVE1, ZFYVE16, ZFYVE21, ZFYVE26, ZFYVE27, ZFYVE28, ZFYVE9, ZGLP1, ZGPAT, ZHX1,
ZHX1-C8orf76, ZHX3, ZIC2, ZKSCAN2, ZKSCAN2-DT, ZKSCAN4, ZKSCAN5, ZKSCAN8, ZMIZ1, ZMIZ1-AS1, ZMIZ2, ZMPSTE24, ZMYM1, ZMYM2, ZMYM3, ZMYM4, ZMYM5, ZMYND12, ZMYND15, ZMYND19, ZMYND8, ZNF10, ZNF100, ZNF106, ZNF107,
ZNF121, ZNF133, ZNF136, ZNF141, ZNF143, ZNF143-AS1, ZNF146, ZNF148, ZNF165, ZNF174, ZNF175, ZNF18, ZNF180, ZNF181, ZNF184, ZNF185, ZNF19, ZNF195, ZNF200, ZNF207, ZNF211, ZNF213, ZNF213-AS1, ZNF217, ZNF219,
ZNF22-AS1, ZNF221, ZNF223, ZNF224, ZNF225, ZNF225-AS1, ZNF23, ZNF230, ZNF230-DT, ZNF232, ZNF232-AS1, ZNF236-DT, ZNF239, ZNF24, ZNF25, ZNF25-DT, ZNF250, ZNF251, ZNF252P, ZNF252P-AS1, ZNF263, ZNF267, ZNF268, ZNF274, ZNF276,
ZNF277, ZNF280B, ZNF280C, ZNF280D, ZNF281, ZNF282, ZNF285, ZNF286A, ZNF292, ZNF295-AS1, ZNF3, ZNF30, ZNF302, ZNF316, ZNF317, ZNF319, ZNF32, ZNF322, ZNF324, ZNF326, ZNF331, ZNF335, ZNF337-AS1, ZNF33A, ZNF33B,
ZNF34, ZNF341, ZNF343, ZNF346, ZNF35, ZNF350, ZNF354B, ZNF366, ZNF367, ZNF383, ZNF384, ZNF385A, ZNF391, ZNF395, ZNF397, ZNF398, ZNF407, ZNF407-AS1, ZNF410, ZNF414, ZNF420, ZNF425, ZNF432, ZNF436, ZNF436-AS1,
ZNF438, ZNF44, ZNF440, ZNF441, ZNF443, ZNF45, ZNF460, ZNF460-AS1, ZNF461, ZNF462, ZNF470, ZNF470-DT, ZNF473, ZNF474, ZNF475, ZNF48, ZNF484, ZNF485, ZNF487, ZNF488, ZNF490, ZNF493, ZNF496, ZNF497, ZNF500,
ZNF501, ZNF506, ZNF510, ZNF512B, ZNF513, ZNF516, ZNF518A, ZNF524, ZNF527, ZNF529, ZNF529-AS1, ZNF532, ZNF540, ZNF541, ZNF542P, ZNF543, ZNF544, ZNF546, ZNF547, ZNF551, ZNF552, ZNF554, ZNF557, ZNF561, ZNF561-AS1,
ZNF562, ZNF564, ZNF565, ZNF566, ZNF566-AS1, ZNF569, ZNF56P, ZNF57, ZNF570, ZNF571, ZNF575, ZNF576, ZNF579, ZNF580, ZNF581, ZNF582, ZNF582-DT, ZNF584, ZNF585A, ZNF585B, ZNF587B, ZNF589, ZNF592, ZNF593, ZNF594,
ZNF594-DT, ZNF596, ZNF605, ZNF608, ZNF609, ZNF614, ZNF619, ZNF620, ZNF621, ZNF623, ZNF627, ZNF629, ZNF638, ZNF639, ZNF641, ZNF644, ZNF646, ZNF652, ZNF664, ZNF667, ZNF667-AS1, ZNF668, ZNF669, ZNF671, ZNF672,
ZNF674, ZNF674-AS1, ZNF680, ZNF684, ZNF687, ZNF687-AS1, ZNF689, ZNF691-DT, ZNF692, ZNF692-DT, ZNF696, ZNF697, ZNF699, ZNF7, ZNF70, ZNF700, ZNF701, ZNF706, ZNF708, ZNF717, ZNF721, ZNF724, ZNF736, ZNF74, ZNF740,
ZNF746, ZNF749, ZNF75A, ZNF76, ZNF764, ZNF767P, ZNF768, ZNF770, ZNF771, ZNF775, ZNF776, ZNF780A, ZNF782, ZNF783, ZNF786, ZNF787, ZNF790, ZNF790-AS1, ZNF791, ZNF799, ZNF800, ZNF805, ZNF808, ZNF81, ZNF813,
ZNF821, ZNF827, ZNF839, ZNF84, ZNF84-DT, ZNF841, ZNF850, ZNF850-DT, ZNF862, ZNF875, ZNF878, ZNF890P, ZNF891, ZNF892, ZNF92, ZNFX1, ZNHIT1, ZNHIT2, ZNHIT3, ZNRD2, ZNRF1, ZNRF2, ZNRF3-AS1, ZP3, ZPBP2,
ZRANB2, ZRANB2-DT, ZSCAN12, ZSCAN16, ZSCAN16-AS1, ZSCAN2, ZSCAN20, ZSCAN21, ZSCAN23, ZSCAN25, ZSCAN26, ZSCAN29, ZSCAN32, ZSCAN5A, ZSCAN9, ZSWIM4, ZSWIM5, ZSWIM7, ZXDA, ZXDC, ZZEF1, ZZZ3

Factor: BCL11A (BCL11 transcription factor A)
